Organism: Homo sapiens
Source: Enrichr library ProteomicsDB 2020
Set type: proteins with high abundance in a cell line or tissue by mass spectrometry
Resource: https://www.proteomicsdb.org/

Genes (204):
YY1AP1, NUDT8, ZBTB2, CNBP, EGFL7, CEP76, CBR3, TOPBP1, SH3GLB2, MCM6, ANP32E, FN1, TSR3, CASZ1, TAF9, SHQ1, FBXO11, KDM6A, DYNC2I2, COBL, ACTL6A, RFXANK, RCCD1, PRDX4, ASF1B,
DUT, POLR2D, POLI, CHCHD4, TXNL1, EPC1, GMNN, BRMS1, SNRPF, MCM3, JCHAIN, NUDT5, REST, ACAT1, PCGF5, MPLKIP, DNAJA2, CENPM, PARK7, SF3B5, NCAPH2, TNRC6C, HSPE1, KANSL2, LBH,
RBBP4, FCER1G, ZFAND6, WDR12, MNX1, TXN2, LYST, DCTPP1, STARD13, AASDHPPT, UBE2T, INTS15, MCM7, ANKRD28, RBBP7, PTRH1, IGFBP3, CLIC2, ULK3, HYOU1, CEP43, SREBF2, TRMT61A, NXT1, PPIB,
SOD1, TRERF1, CLSPN, DHFR, MAF1, MTR, EIF1AD, GPX7, PPM1H, ACAT2, BIRC5, ZER1, CALML3, RBM38, CORO7, BOLA2B, GEMIN7, USP40, PHF12, SKA1, CCND2, TIMM13, TBL1XR1, PEBP1, TRAPPC6A,
APOBEC3B, MMADHC, SRSF10, HNRNPA1, UBL4A, TRIM27, ABHD14B, CASP10, TUFM, TXNDC5, LATS1, DTWD1, POLR1H, CDC20, EPRS1, ZNF3, CDO1, REPIN1, ACTR6, LRRC58, QTRT1, PACSIN1, MYO5A, WDR74, MAP3K1,
ARHGAP39, MANSC1, EVI5, TK1, LDHB, CDV3, GTF2IRD1, DOHH, LARP6, SNX14, SNRPD2, IMPDH1, MCM4, TRPS1, MED19, PHF21A, RASAL1, ANAPC13, TFAP4, CREG1, NDEL1, ITPA, CSTB, TNRC18, SET,
SARDH, BARD1, TTC21B, DEPTOR, CHORDC1, PEG10, CD320, RBM4B, SHCBP1, CDK4, PLXNA2, INCENP, BUB1, CRIPT, ARL2BP, GINS2, TRIP13, RGL2, TBX3, EXOSC4, DENND4A, KCTD5, NOMO2, SHANK2, CENPS,
EMC9, CBX3, GART, AHDC1, SRM, CNDP2, B2M, NTMT1, EEF1G, EIF3I, ENO3, LPIN1, METTL1, MTO1, PUS7, ADAT1, ANKRD39, ASS1, SMAD1, ITGB8, CKS1B, MIER3, ZNF24, CSPP1, GAS2,
FH, LGMN, TPCN1, FAAP100

Gene list: Myeloma RPMI-8226 BTO:0000726 RPMI8226 NCI60
